Organism: Homo sapiens
Source: miEAA, GO Annotations indirect mature

microRNAs (32):
- hsa-miR-23a-3p
- hsa-miR-19b-3p
- hsa-miR-6843-3p
- hsa-miR-3663-5p
- hsa-miR-2681-5p
- hsa-miR-7153-3p
- hsa-miR-640
- hsa-miR-6513-3p
- hsa-miR-4755-3p
- hsa-miR-101-5p
- hsa-miR-6131
- hsa-miR-3185
- hsa-miR-106b-5p
- hsa-miR-3611
- hsa-miR-154-5p
- hsa-miR-23b-3p
- hsa-miR-143-3p
- hsa-miR-501-5p
- hsa-miR-95-5p
- hsa-miR-130a-5p
- hsa-miR-1245a
- hsa-miR-19a-3p
- hsa-miR-146a-5p
- hsa-miR-378a-5p
- hsa-miR-335-5p
- hsa-miR-23c
- hsa-miR-6848-3p
- hsa-miR-6821-3p
- hsa-miR-8079
- hsa-miR-105-5p
- hsa-miR-6790-3p
- hsa-miR-23a-5p

microRNA set: Toll-like receptor 2-Toll-like receptor 6 protein complex (GO:0035355)
